oas
Homo sapiens, Harmonizome dataset GeneRIF Biological Term Annotations

Set type: biological term
Association: gene-biological term associations from literature-supported statements describing functions of genes
Measurement: association by literature curation

Genes (14):
AQP4, ATF6, CCL20, CGAS, CXCL10, IL17A, IL22, MMP9, MX1, OAS1, OAS3, ORMDL3, RNASEL, SMOC1
